# Cianidanol TTD 00007173

Organism: Homo sapiens
Source: Enrichr library DSigDB
Set type: genes related to a drug: targets, kinase assay hits, perturbation signatures and literature links
Resource: http://tanlab.ucdenver.edu/DSigDB/DSigDBv1.0/

Genes (16):
- CA4 (carbonic anhydrase 4)
- CA1 (carbonic anhydrase 1)
- CA14 (carbonic anhydrase 14)
- CA6 (carbonic anhydrase 6)
- POLH (DNA polymerase eta)
- KDM4E (lysine demethylase 4E)
- POLB (DNA polymerase beta)
- CA2 (carbonic anhydrase 2)
- PTGS1 (prostaglandin-endoperoxide synthase 1)
- APEX1 (apurinic/apyrimidinic endodeoxyribonuclease 1)
- EHMT2 (euchromatic histone lysine methyltransferase 2)
- CA9 (carbonic anhydrase 9)
- HSP90AA1 (heat shock protein 90 alpha family class A member 1)
- F2 (coagulation factor II, thrombin)
- FEN1 (flap structure-specific endonuclease 1)
- CA12 (carbonic anhydrase 12)
